Organism: Xenopus tropicalis
Source: Alliance of Genome Resources disease annotations
Evidence codes: IEA electronic annotation

Associated genes (1):
- psph (phosphoserine phosphatase): implicated via orthology, IEA based on PSPH (Hsa)

Disease: PSPH deficiency
A serine deficiency that has material basis in deficiency of phosphoserine phosphatase impeding the synthesis of L-serine.
Identifier: DOID:0050724
Synonyms: DEFICIENCY OF PHOSPHOSERINE PHOSPHATASE; phosphoserine phosphatase deficiency; PSPHD; PSPH-RELATED CONDITION
Parent terms: is a serine deficiency; is a Growth Disorders; is a Psychomotor Disorders
